# phosphoric ester hydrolase activity

Organism: Xenopus tropicalis
Source: Gene Ontology annotations
Aspect: molecular function
Further genes annotated only to more specific terms: 341
Evidence codes: IEA electronic annotation

Catalysis of the reaction: RPO-R' + H2O = RPOOH + R'H. This reaction is the hydrolysis of any phosphoric ester bond, any ester formed from orthophosphoric acid, O=P(OH)3.

Genes annotated directly (3):
- fbp1l (fructose-1,6-bisphosphatase 1-like): enables, IEA
- fbp2 (fructose-bisphosphatase 2): enables, IEA
- fbp1 (fructose-bisphosphatase 1): enables, IEA

Identifier: GO:0042578
Parent terms: is a hydrolase activity, acting on ester bonds
Child terms with annotated genes: phosphoric diester hydrolase activity (84); phosphatase activity (256); triphosphoric monoester hydrolase activity (3); diphosphoric monoester hydrolase activity (1)
